# abnormal bone mineral density

Organism: Mus musculus (genes given as human orthologs)
Source: Harmonizome dataset MPO Gene-Phenotype Associations
Set type: phenotype
Association: gene-phenotype associations from phenotyping studies of knockout mice
Measurement: association by various assays depending on phenotype

anomaly in the quatitative measurment of mineral content of bone; BMD is used as an indicator of bone strength; bone mineral density is the ratio of bone mineral content to bone size (Mammalian Phenotype Ontology, MP_0010119)

Genes (258):
ABCB4, ACKR1, ACP5, ADIPOQ, AGER, ALG13, ALOX5, ALPL, AMER1, ANKH, ANKRD11, ANXA1, APOBEC2, APOE, ARHGAP1, ARSB, ASPA, ATF4, ATP6V0A4, BABAM2, BACH2, BAZ1B, BBS5, BBX, BDKRB2,
BMP3, BMP5, BMP7, BRPF1, CALCB, CALCR, CAMK4, CASP3, CASR, CCN2, CCR2, CD14, CD40, CD40LG, CD68, CDO1, CHAD, CHSY1, CISD2, CLCN7, CLDN18, CLEC2D, CLSTN3, CNMD, CNOT3,
CNR1, COL1A1, COL1A2, COL2A1, CREB3L1, CRH, CSF1R, CTNNB1, CTNS, CTSK, CUL7, CYP19A1, CYP27B1, DCSTAMP, DDHD1, DEF6, DEGS1, DKK2, DLL1, DNM3OS, DOP1B, DUOX2, EBF2, EFEMP1, EGR1,
ELMOD1, ENPP1, ERCC1, ERCC2, ESR1, ESR2, EWSR1, EYA3, FAM20C, FARSA, FBLIM1, FBN1, FBXO11, FGF2, FGF23, FGFR3, FHL2, FKBP11, FLNB, FOSL2, FOXN1, FRZB, FSHR, FTO, FZD9,
GALC, GALNT3, GHR, GHRHR, GJA1, GNA11, GNAS, GNPTAB, GPRC6A, GRIN2D, GRM1, HAT1, HDAC6, HELLS, HNF1A, HP1BP3, IAPP, IBSP, ID1, IDUA, IFNAR1, IFNB1, IFT80, IGF2, IGHM,
IL20RA, IL6, IL6ST, INPP4B, INPP5D, INS, IRF9, IRS1, ITGB2, JAK1, JDP2, KCNJ16, KHDRBS1, KITLG, KL, KLF10, KMT5B, LAMC2, LIFR, LIN28A, LMNA, LRP5, LRP6, LRRK1, MAP3K1,
MECOM, MGAT2, MGP, MIGA2, MLEC, MMP14, MMP2, MSTN, MSX2, MYO1C, MYO6, NBEAL2, NBR1, NCOA1, NELL1, NHERF1, NLRP3, NOS1, NOS1AP, NOS2, NOS3, NR1H4, NSUN2, OSTM1, PARL,
PARVB, PEX2, PHEX, PHOSPHO1, PIP4K2B, PKD1, PLS3, POSTN, PPIB, PRDM5, PRKAR1A, PRLR, PRMT3, PRPSAP2, PRSS50, PTHLH, PTPN2, PTPN6, PYY, PZP, QRFPR, RASSF2, RGN, RGS10, RNASE10,
RNF169, RPS6KA3, SACK1G, SERINC3, SFRP1, SFRP2, SH3BP2, SH3PXD2B, SIGLEC15, SIRT6, SLC12A1, SLC20A2, SLC25A21, SLC30A5, SLC38A10, SLC39A13, SLC39A14, SLC3A1, SLC40A1, SLC5A2, SMAD3, SMN1, SMPD3, SMS, SMURF1,
SNAP47, SOST, SPARC, SPNS2, SPP1, TBC1D2B, TCIRG1, THBS2, THRA, TLR4, TMEM64, TNF, TNFAIP1, TNFRSF11A, TNFRSF11B, TNFRSF1A, TNFSF11, TNIK, TP53, TRAF6, TRAM2, TRPS1, TWSG1, TYROBP, UBE3B,
UMOD, USP1, VDR, WWOX, XYLB, ZCCHC14, ZDHHC13, ZMPSTE24

Link: http://www.informatics.jax.org/searches/Phat.cgi?id=MP:0010119
